Compound: BIM23A760
Species: Homo sapiens
Database: DGIdb

Targets (4):
- DRD2 (dopamine receptor D2): TTD, TdgClinicalTrial
- SSTR5 (somatostatin receptor 5): TdgClinicalTrial
- ALOX5 (arachidonate 5-lipoxygenase): TTD
- SSTR2 (somatostatin receptor 2): TdgClinicalTrial
